# neutrophil migration

Organism: Rattus norvegicus
Source: Gene Ontology annotations
Aspect: biological process
Evidence codes: IBA biological aspect of ancestor; IEA electronic annotation; ISO sequence orthology; ISS sequence or structural similarity

The movement of a neutrophil within or between different tissues and organs of the body.

Genes annotated directly (11):
- Emp2 (epithelial membrane protein 2): involved in, ISS; ISO
- Umod (uromodulin): involved in, IBA; ISO
- Irak4 (interleukin-1 receptor-associated kinase 4): involved in, IEA; ISO
- Fam3d (FAM3 metabolism regulating signaling molecule D): acts upstream of or within, ISO
- Itgb2 (integrin subunit beta 2): involved in, IEA; ISO
- Jagn1 (jagunal vesicle mediated transporter 1): involved in, ISS; IEA; ISO
- Gp2 (glycoprotein 2): involved in, IBA
- Cd177 (CD177 molecule): involved in, ISO
- Wdr1 (WD repeat domain 1): involved in, IEA; ISO
- Mcoln2 (mucolipin TRP cation channel 2): acts upstream of or within, ISO
- Dapk2 (death-associated protein kinase 2): involved in, ISO

Shown not to apply (1):
- Cd177 : involved in, ISO

Further genes annotated to more specific terms (56):
Bsg C5ar1 Ccl2 Ccl3 Cklf Csf3r Cx3cl1 Cxadr Cxcl1 Cxcl10 Cxcl13 Cxcl17 Cxcl2 Cxcl3 Cxcl6 Cxcl9 Cxcr1 Cxcr2 Dpep1 Edn2 Edn3 Fcer1g Fcgr2a Gbf1 Gpr35
Ifng Il1b Itga1 Itga9 Itgam Jaml Lgals3 LOC134481532 Pde4b Pde4d Pecam1 Pf4 Pik3ca Pikfyve Pla2g1b Ppia Ppial4d Ppib Prex1 Prkca Prtn3 S100a8 S100a9 Spp1 Srp54a
Syk Tgfb2 Trem1 Trem3 Vav1 Vav3

Identifier: GO:1990266
Parent terms: is a granulocyte migration
Child terms with annotated genes: neutrophil chemotaxis (55); neutrophil extravasation (5)
